Organism: Rattus norvegicus
Source: Rat Genome Database Pathway Ontology annotations
Evidence codes: IEA electronic annotation; ISO sequence orthology

Genes annotated directly (5):
- Elovl5 (ELOVL fatty acid elongase 5): ISO from SMPDB
- Fads2 (fatty acid desaturase 2): IEA from KEGG; ISO from SMPDB
- Pla2g4b (phospholipase A2 group IVB): IEA from KEGG; ISO from SMPDB
- Elovl4 (ELOVL fatty acid elongase 4): ISO from SMPDB
- Fads1 (fatty acid desaturase 1): ISO from SMPDB

Genes annotated directly: IEA from KEGG (17):
Pla2g5, Plb1, Pla2g6, Pla2g2f, Pla2g2d, Pla2g2c, Pla2g1b, Pla2g4a, Pla2g4f, Pla2g12a, Pla2g4e, Pla2g3, Pla2g2a, Acox1, Pla2g12b, Acox3, Pla2g10

Pathway: alpha-linolenic acid metabolic pathway
Those enzymatic reactions involved in the synthesis, utilization or degradation of alpha-linolenic acid - an unsaturated omega-3 fatty acid. Alpha-linolenic acid is an essential fatty acid that humans and other animals cannot synthesize and must obtain from diet.
Identifier: PW:0001158
Parent terms: is a fatty acid metabolic pathway
